RNA methyltransferase activity
Drosophila melanogaster, Gene Ontology annotations

Catalysis of the transfer of a methyl group from a donor to a nucleoside residue in an RNA molecule.

Identifier: GO:0008173
Parent terms: is a methyltransferase activity; is a catalytic activity, acting on RNA
Child terms with annotated genes: methyltransferase cap1 activity (2); mRNA methyltransferase activity (4); tRNA methyltransferase activity (22); rRNA methyltransferase activity (20); RNA 2'-O-methyltransferase activity (4); RNA cap trimethylguanosine synthase activity (1); snRNA methyltransferase activity (2); methyltransferase cap2 activity (1)
Aspect: molecular function
Evidence codes: IBA biological aspect of ancestor; IEA electronic annotation; ISM sequence model

Genes annotated directly (6):
- CG1239 (uncharacterized protein): enables, IBA; IEA
- CG12128 (uncharacterized protein): enables, ISM
- bin3 (bicoid-interacting protein 3): enables, IBA; IEA
- Hen1 (Hen1 methyltransferase): enables, IEA; IBA
- l(2)10685 (lethal (2) 10685): enables, IEA; IBA
- CG11342 (uncharacterized protein): enables, IBA

Genes annotated directly: enables, IEA (9):
aft, CG18596, Nsun2, CG14100, CG8545, CG3808, Cmtr1, CG11109, Nsun5

Further genes annotated to more specific terms (36):
- CG1074 (uncharacterized protein)
- CG10903 (uncharacterized protein)
- CG10909 (uncharacterized protein)
- CG11837 (uncharacterized protein)
- CG12822 (uncharacterized protein)
- CG12863 (uncharacterized protein)
- CG14618 (uncharacterized protein)
- CG14683 (uncharacterized protein)
- CG17807 (uncharacterized protein)
- CG18048 (uncharacterized protein)
- CG18853 (uncharacterized protein)
- CG32281 (uncharacterized protein)
- CG34195 (uncharacterized protein)
- CG3527 (uncharacterized protein)
- CG4045 (uncharacterized protein)
- CG7137 (uncharacterized protein)
- CG7544 (uncharacterized protein)
- CG8939 (uncharacterized protein)
- CG9386 (uncharacterized protein)
- Fib (Fibrillarin)
- fid (fire dancer)
- Mettl2 (Methyltransferase like 2)
- Mettl3 (Methyltransferase like 3)
- Mettl4 (Methyltransferase like 4)
- Mettl5 (Methyltransferase like 5)
- Mrm2 (Mitochondrial rRNA methyltransferase 2)
- Mt2 (Methyltransferase 2)
- mtTFB1 (Mitochondrial Transcription Factor B1)
- mtTFB2 (mitochondrial transcription factor B2)
- Rnmt (RNA guanine-7 methyltransferase)
- rswl (roswell)
- Tgs1 (Trimethylguanosine synthase 1)
- Trm1 (tRNA methyltransferase 1)
- Trm7-32 (tRNA methyltransferase 7-32)
- Trm7-34 (tRNA methyltransferase 7-34)
- Trmt61 (tRNA methyltransferase 61)
